BIOCARTA_VOBESITY_PATHWAY
Mus musculus, MSigDB 2026.2.Mm, BioCarta pathways

Visceral Fat Deposits and the Metabolic Syndrome

Members (8):
- Tnf (tumor necrosis factor)
- Pparg (peroxisome proliferator activated receptor gamma)
- Lpl (lipoprotein lipase)
- Hsd11b1 (hydroxysteroid 11-beta dehydrogenase 1)
- Adipoq (adiponectin, C1Q and collagen domain containing)
- Retn (resistin)
- Rxra (retinoid X receptor alpha)
- Nr3c1 (nuclear receptor subfamily 3, group C, member 1)
